GO term: triglyceride biosynthetic process
Species: Candida albicans SC5314
Database: Gene Ontology annotations
Description: The chemical reactions and pathways resulting in the formation of a triglyceride, any triester of glycerol.
Identifier: GO:0019432
Synonyms: triacylglycerol biosynthesis; triacylglycerol biosynthetic process; triglyceride anabolism; triglyceride biosynthesis; triglyceride formation; triglyceride synthesis
Parent terms: is a triglyceride metabolic process; is a acylglycerol biosynthetic process
Aspect: biological process
Evidence codes: IBA biological aspect of ancestor

Genes annotated directly (3):
- CAALFM_C303760WA (diacylglycerol O-acyltransferase): involved in, IBA
- LRO1 (phospholipid:diacylglycerol acyltransferase): involved in, IBA
- SMP2 (phosphatidate phosphatase): involved in, IBA
